Organism: Xenopus tropicalis
Source: Alliance of Genome Resources disease annotations
Evidence codes: IEA electronic annotation

Associated genes (5):
- krt78 (keratin 78, gene 1): implicated via orthology, IEA based on KRT3 (Hsa)
- krt78.4 (keratin 78, gene 4): implicated via orthology, IEA based on KRT3 (Hsa)
- krt61 (keratin 61): implicated via orthology, IEA based on KRT3 (Hsa)
- krt78.2 (keratin 78, gene 2): implicated via orthology, IEA based on KRT3 (Hsa)
- krt78.9 (keratin 78, gene 9): implicated via orthology, IEA based on KRT3 (Hsa)

Disease: Meesmann corneal dystrophy 2
A Messmann corneal dystrophy that is characterized by fragility of the anterior corneal epithelium and the presence of intraepithelial microcysts and that has material basis in heterozygous mutation in the KRT3 gene on chromosome 12q13.
Identifier: DOID:0080671
Synonyms: MECD2
Parent terms: is a autosomal dominant disease; is a Meesmann corneal dystrophy
